Organism: Homo sapiens
Source: Enrichr library Jensen DISEASES
Set type: genes associated with a disease
Resource: http://diseases.jensenlab.org/

Genes (12):
- AKT3 (AKT serine/threonine kinase 3)
- ENO2 (enolase 2)
- FAM131B (family with sequence similarity 131 member B)
- FUBP1 (far upstream element binding protein 1)
- H3-3A (H3.3 histone A)
- H3-3B (H3.3 histone B)
- IDH1 (isocitrate dehydrogenase (NADP(+)) 1)
- KIAA1549 (KIAA1549)
- MAP2 (microtubule associated protein 2)
- QKI (QKI, KH domain containing RNA binding)
- SYP (synaptophysin)
- TP53 (tumor protein p53)

Gene list: Ganglioglioma
